PMC4816531-pntd.0004570.s003.xls-LCD Vs LCL UP-Unnamed 2
Homo sapiens, Enrichr library Rummagene signatures

Study: PMC4816531
Set type: gene sets mined from supplementary tables of open-access papers
Resource: https://rummagene.com/

Labelled up (30):
- KIR3DL1 (killer cell immunoglobulin like receptor, three Ig domains and long cytoplasmic tail 1)
- CFC1B (cryptic, EGF-CFC family member 1B)
- CFC1 (cryptic, EGF-CFC family member 1)
- KIR2DL5A (killer cell immunoglobulin like receptor, two Ig domains and long cytoplasmic tail 5A)
- KIR3DL3 (killer cell immunoglobulin like receptor, three Ig domains and long cytoplasmic tail 3)
- KIR2DP1 (killer cell immunoglobulin like receptor, two Ig domains pseudogene 1)
- STING1 (stimulator of interferon response cGAMP interactor 1)
- KIR3DL2 (killer cell immunoglobulin like receptor, three Ig domains and long cytoplasmic tail 2)
- KIR3DS1 (killer cell immunoglobulin like receptor, three Ig domains and short cytoplasmic tail 1)
- CMKLR1 (chemerin chemokine-like receptor 1)
- KIR2DS3 (killer cell immunoglobulin like receptor, two Ig domains and short cytoplasmic tail 3)
- KIR2DS4 (killer cell immunoglobulin like receptor, two Ig domains and short cytoplasmic tail 4 (gene/pseudogene))
- MT1X (metallothionein 1X)
- KIR2DL5B (killer cell immunoglobulin like receptor, two Ig domains and long cytoplasmic tail 5B)
- KIR2DL3 (killer cell immunoglobulin like receptor, two Ig domains and long cytoplasmic tail 3)
- KIR2DS1 (killer cell immunoglobulin like receptor, two Ig domains and short cytoplasmic tail 1)
- AASS (aminoadipate-semialdehyde synthase)
- ARHGAP11A (Rho GTPase activating protein 11A)
- LY6G5C (lymphocyte antigen 6 family member G5C)
- MT2A (metallothionein 2A)
- FCRL6 (Fc receptor like 6)
- BAG6 (BAG cochaperone 6)
- KIR2DS5 (killer cell immunoglobulin like receptor, two Ig domains and short cytoplasmic tail 5)
- KIR3DP1 (killer cell immunoglobulin like receptor, three Ig domains pseudogene 1)
- BDP1 (BDP1 general transcription factor IIIB subunit)
- KIR2DS2 (killer cell immunoglobulin like receptor, two Ig domains and short cytoplasmic tail 2)
- RXRB (retinoid X receptor beta)
- KIR2DL1 (killer cell immunoglobulin like receptor, two Ig domains and long cytoplasmic tail 1)
- KIR2DL4 (killer cell immunoglobulin like receptor, two Ig domains and long cytoplasmic tail 4)
- KIR2DL2 (killer cell immunoglobulin like receptor, two Ig domains and long cytoplasmic tail 2)
